periarterial fibroblasts of outer medulla
Mus musculus, Alliance of Genome Resources curated wild-type expression

Identifier: EMAPA:31430
Parent terms: part of outer medullary fibroblast
Aspect: anatomical structure

Genes expressed here (8):
- Arc (activity regulated cytoskeletal-associated protein): (TS28, RNA in situ)
- Dcn (decorin): (TS28, RNA in situ)
- Emilin1 (elastin microfibril interfacer 1): (TS28, RNA in situ)
- Gsn (gelsolin): (TS28, RNA in situ)
- Kpna2 (karyopherin subunit alpha 2): (TS28, RNA in situ)
- Mgp (matrix Gla protein): (TS28, RNA in situ)
- Olfml3 (olfactomedin-like 3): (TS28, RNA in situ)
- Prokr1 (prokineticin receptor 1): (TS28, RNA in situ)
